Organism: Sus scrofa
Source: Gene Ontology annotations
Aspect: biological process
Evidence codes: IEA electronic annotation

Genes annotated directly (2):
- DLX1 (distal-less homeobox 1): involved in, IEA
- IL4 (interleukin 4): involved in, IEA

GO term: negative regulation of cellular response to transforming growth factor beta stimulus
Any process that stops, prevents or reduces the frequency, rate or extent of cellular response to transforming growth factor beta stimulus.
Identifier: GO:1903845
Synonyms: down regulation of cellular response to TGF-beta stimulus; down regulation of cellular response to TGFbeta stimulus; down regulation of cellular response to transforming growth factor beta stimulus; down-regulation of cellular response to TGF-beta stimulus; down-regulation of cellular response to TGFbeta stimulus; down-regulation of cellular response to transforming growth factor beta stimulus
Parent terms: is a negative regulation of cellular response to growth factor stimulus; is a regulation of cellular response to transforming growth factor beta stimulus
Regulates: negatively regulates cellular response to transforming growth factor beta stimulus
